Organism: Homo sapiens
Source: GenCC gene-disease validity submissions

Genes (1):
- GATA1 (GATA binding protein 1): supportive (x-linked, Orphanet)

Disease: thrombocytopenia with congenital dyserythropoietic anemia
Identifier: MONDO:0019031
